Organism: Homo sapiens
Source: miEAA, miRTarBase mature

microRNAs (9):
- hsa-miR-3941
- hsa-miR-329-3p
- hsa-miR-602
- hsa-miR-577
- hsa-miR-603
- hsa-miR-8485
- hsa-miR-4681
- hsa-miR-3163
- hsa-miR-362-3p

microRNA set: GPR21
